Organism: Danio rerio
Source: Gene Ontology annotations
Aspect: biological process
Evidence codes: IBA biological aspect of ancestor; IDA direct assay; IEA electronic annotation; ISS sequence or structural similarity

Genes annotated directly (7):
- dscc1: involved in, ISS
- pdgfba (platelet derived growth factor subunit Ba): acts upstream of or within, IDA PMID:16869712
- obi1 (ORC ubiquitin ligase 1): involved in, IEA
- mcidas (multiciliate differentiation and DNA synthesis associated cell cycle protein): involved in, IEA
- pcna (proliferating cell nuclear antigen): involved in, IEA
- esco2 (establishment of sister chromatid cohesion N-acetyltransferase 2): involved in, ISS
- rbbp6 (retinoblastoma binding protein 6): involved in, IBA

Further genes annotated to more specific terms (13):
- cdt1
- ctc1
- dbf4b (DBF4B-CDC7 kinase regulatory subunit)
- e2f7 (E2F transcription factor 7)
- e2f8 (E2F transcription factor 8)
- gmnc (geminin coiled-coil domain containing)
- igfbp2a (insulin like growth factor binding protein 2a)
- igfbp2b (insulin like growth factor binding protein 2b)
- pds5a (PDS5 cohesin associated factor A)
- ssbp1 (single-stranded DNA binding protein 1)
- ticrr
- timeless (timeless circadian clock)
- tipin (timeless interacting protein)

GO term: regulation of DNA replication
Any process that modulates the frequency, rate or extent of DNA replication.
Identifier: GO:0006275
Parent terms: is a regulation of DNA metabolic process
Regulates: regulates DNA replication
Child terms with annotated genes: negative regulation of DNA replication (5); positive regulation of DNA replication (5); regulation of DNA-templated DNA replication (9)
